Gene set: csc
Species: Homo sapiens
Database: Harmonizome dataset GeneRIF Biological Term Annotations
Set type: biological term
Association: gene-biological term associations from literature-supported statements describing functions of genes
Measurement: association by literature curation

Genes (41):
- SNAI1 (snail family transcriptional repressor 1)
- HIF1A (hypoxia inducible factor 1 subunit alpha)
- L1CAM (L1 cell adhesion molecule)
- WASHC2C (WASH complex subunit 2C)
- ZEB1 (zinc finger E-box binding homeobox 1)
- CXCR4 (C-X-C motif chemokine receptor 4)
- ISG15 (ISG15 ubiquitin like modifier)
- TLR4 (toll like receptor 4)
- THY1 (Thy-1 cell surface antigen)
- TARBP2 (TARBP2 subunit of RISC loading complex)
- PROM1 (prominin 1)
- YBX1 (Y-box binding protein 1)
- DNAJB8 (DnaJ heat shock protein family (Hsp40) member B8)
- TLR9 (toll like receptor 9)
- STUB1 (STIP1 homology and U-box containing protein 1)
- MIR34A (microRNA 34a)
- PCGF2 (polycomb group ring finger 2)
- WNT1 (Wnt family member 1)
- ABCG2 (ATP binding cassette subfamily G member 2 (JR blood group))
- MIR145 (microRNA 145)
- ERBB2 (erb-b2 receptor tyrosine kinase 2)
- SUZ12 (SUZ12 polycomb repressive complex 2 subunit)
- MIR200B (microRNA 200b)
- MIR143 (microRNA 143)
- STAT3 (signal transducer and activator of transcription 3)
- EZH2 (enhancer of zeste 2 polycomb repressive complex 2 subunit)
- NOTCH1 (notch receptor 1)
- CD44 (CD44 molecule (IN blood group))
- KIN (Kin17 DNA and RNA binding protein)
- MIR140 (microRNA 140)
- EGFR (epidermal growth factor receptor)
- GJB1 (gap junction protein beta 1)
- CTNNB1 (catenin beta 1)
- VPS35 (VPS35 retromer complex component)
- IL1B (interleukin 1 beta)
- GLI1 (GLI family zinc finger 1)
- ESR1 (estrogen receptor 1)
- WASHC1 (WASH complex subunit 1)
- DDX3X (DEAD-box helicase 3 X-linked)
- HSPA5 (heat shock protein family A (Hsp70) member 5)
- PAF1 (PAF1 component of Paf1/RNA polymerase II complex)
